# Decreased Circulating Sodium Level (MP:0005634)

Organism: Mus musculus
Source: Enrichr library KOMP2 Mouse Phenotypes 2022
Set type: genes associated with a phenotype
Resource: https://www.mousephenotype.org/

Genes (26):
Abcg8, Aldh16a1, Art1, Asb5, Bms1, Cyrib, Dll1, Elk4, Farsa, Kctd10, Kmt2d, Mocs2, Ndufa8, Nfkb1, Plet1, Polr2h, Sbsn, Secisbp2, Slc35f5, Slc38a10, Svep1, Tmem94, Tpcn2, Trim9, Unc80,
Vmp1
